Disease: primary hyperaldosteronism
Species: Saccharomyces cerevisiae S288C
Database: Alliance of Genome Resources disease annotations
Description: An adrenal gland hyperfunction disease that results in the overproduction of aldosterone by the adrenal glands.
Identifier: DOID:446
Synonyms: aldosteronism; hyperaldosteronism; primary aldosteronism
Parent terms: is a adrenal gland hyperfunction
Child terms with annotated genes: ACTH-independent macronodular adrenal hyperplasia (1)
Evidence codes: IEA electronic annotation

Associated genes (4):
- AIM14 (putative metalloreductase): marker via orthology, IEA based on Cybb (Rno)
- FRE5 (putative ferric-chelate reductase): marker via orthology, IEA based on Cybb (Rno)
- FRE8 (putative ferric-chelate reductase): marker via orthology, IEA based on Cybb (Rno)
- PEP4 (proteinase A): marker via orthology, IEA based on REN (Hsa)

Further genes annotated to more specific terms (1):
FMS1
